Set: mitotic DNA replication checkpoint (GO:0033314)
Species: Drosophila melanogaster
Database: FlyEnrichr library GO Biological Process GeneRIF Predicted zscore
Set type: genes predicted for the term from their co-expression with genes already linked to it

Genes (18):
- Art1 (Arginine methyltransferase 1)
- asl (asterless)
- Caf1-55 (Chromatin assembly factor 1, p55 subunit)
- CoRest (CoRest)
- Cul1 (Cullin 1)
- CycA (Cyclin A)
- CycD (Cyclin D)
- dup (double parked)
- elg1 (enhanced level of genomic instability 1)
- Hpf1 (Histone PARylation factor 1)
- Marcal1 (Marcal1)
- Mcm10 (Minichromosome maintenance 10)
- Mcm2 (Minichromosome maintenance 2)
- mod(mdg4) (modifier of mdg4)
- Ote (Otefin)
- pea (peanuts)
- polo (polo)
- polybromo (polybromo)
